Gene set: postcentral gyrus, right, superior lateral aspect of gyrus
Species: Homo sapiens
Database: Harmonizome dataset Allen Brain Atlas Adult Human Brain Tissue Gene Expression Profiles
Set type: tissue
Association: gene-tissue associations by differential expression of gene across tissues
Measurement: gene expression by microarray

High expression (83):
OR1N2 DMRT3 BORCS8-MEF2B ITGA11 HSFX1 PRRT3 LMOD3 ATP5MC2 DTL PP12613 PF4V1 CCL1 ETV4 IER5 SPATA22 CHGA OR2M5 RCOR2 ELL2 LOC100130264 GPR153 TPRXL MAST4 FGF18 CCL4
HES6 H4C9 MAP3K13 LY6D TTTY4B PNPLA7 HLF FMN1 TMEM244 CORO6 PNKD MAGI3 IL7R KCNS1 GP9 PSKH2 GAST STAC2 VSTM2A THEMIS BICDL2 CD3G ISLR NDUFAF5 EHD2
MAD1L1 FYRD1 CRYBB1 PTGS1 MIR600HG VWA5B2 CDCA5 GJA5 ZBTB8OSP1 SLC45A4 NECAB3 HERC6 SOWAHB MMP23A ANKRD2 VCX3A H4C6 PRSS16 KRT17 UCN MYPOP TICAM1 SCN10A SHROOM2 SGCG
KCNT1 OR4F21 DPP4 ANKRD62 FTCD MOSMO SH2D1B VWA2

Low expression (162):
PRXL2C, HKDC1, APOBEC3F, CENPM, SCUBE2, GOLT1A, LOC729088, UNG, SAMD9, ANXA2R, EMP3, BPHL, MARVELD1, PGR, TXNRD3, PDLIM3, WDR5B, ARHGAP15, HSD17B14, PHKG1, TDRD5, FZD1, BAZ1A, TGFB1I1, CCDC102A,
RSU1, SUCO, NXF5, FAM114A1, NOTCH3, TIMP1, ADAM6, LOC100131294, TPPP2, TFPI2, DERL1, TRAIP, NCAPG, PODN, LINC00442, APPL2, WDR49, RAVER2, TDRP, C12orf60, GNRHR, FAM24B, ERC1, MDK, ANGPT2,
CNMD, BTG1, TCEA3, FLVCR1-DT, DNAAF5, NUDT17, ABHD1, CASTOR1, DRC12, SWSAP1, TCF7L1, MYL12A, CLEC1A, TMEM87B, C6orf141, OSTC, TSPAN4, COXFA4L2, NET1, LETM2, EPS8, CPB1, SPMIP4, NEK9, IL17RB,
CFAP47, RAB13, RIMKLB, OBSCN-AS1, CDC25A, RPP38-DT, TAF6L, NUPR1, SAXO6, P3H4, TRAM1, MLC1, SFXN2, GLB1L, FCF1, KCTD21, COL8A1, GABPB1, PODNL1, RBM8A, FMO2, PDCD4-AS1, LRCH2, ACSF2, CLEC7A,
CHST9, CCDC196, B4GALT1, CD151, GPR27, WTIP, C1GALT1C1, LAPTM4A, C17orf67, CA3, CD163, ZFP30, CCDC85C, HIC1, GPC3, DRAM1, FBXL22, GXYLT1, ELP4, LOC728100, ZMYM1, APOL6, ZFP90, C3orf70, C6orf52,
ADIPOR1, FHL5, RFLNA, MARCHF8, COL9A1, ELMOD2, MPZL1, TIGD6, IL23A, HOXD8, MKS1, C9orf78, NEDD4, SNTB1, CASQ2, HMGB1, TIMP4, FKBP14, HEY1, PINLYP, TMEM263, SMCP, CCDC8, ZCCHC7, IKZF1,
SLC25A35, PON3, SLC22A4, OR13C4, SPATS1, MTMR8, THAP5, KCNJ1, GEMIN5, ZNF345, HSPA6, ZNF683
